Transcription factor: HMX2 (H6 family homeobox 2)
Species: Homo sapiens
Database: ChEA3 tissue library, endocrine glands
Content: genes co-expressed with the factor in samples of this tissue

Co-expressed genes (299):
DNM1P49, SSU72L5, SSU72P6, GAGE12C, GAGE12D, RP11-163O19.11, RP11-219G17.6, SPACA1, RFPL4AP1, MTND1P20, NPAP1P6, OR4A16, UCMA, SMPD4P2, RP11-126O22.11, CEACAM18, OR11K2P, CICP8, ADORA2BP1, OR7E105P, CALHM3, TTC39DP, SSU72L4, KRT18P39, SLC22A14,
OR2M5, SRY, SLC6A19, TPT1P11, PRR30, AC006509.4, IL13, CICP23, RP11-564C4.4, POM121L12, AIFM1P1, RP11-345P4.11, PGAM4P2, AC010522.1, RP11-716A19.3, RP11-1060J15.5, RP11-89B16.2, RP11-536P16.4, TTTY25P, NBPF7P, KIR3DP1, KARS1P1, OR2J4P, CTC-360J11.4, RP11-216N14.5,
BCRP6, AK4P5, THUMPD1P1, FECHP1, AP000350.8, RP11-344L13.1, OR2M7, CICP11, CYP2A7P1, RP11-433P17.1, KRT74, AC092159.1, UNC93B2, AKR1B1P6, RP11-414H17.2, RP11-536P16.8, TRIM43, TSBP1, AC011406.2, CYP2C59P, TRBV7-9, GOLGA8EP, TMEM256P1, CT45A1, KRT17P1,
KRTAP10-3, PDLIM1P3, FAM90A17, FO538757.2, PRAMEF6, AC009237.10, RP11-241F15.5, RP11-347C12.12, POTED, RP11-90H3.1, CTC-523E23.10, KRTAP10-7, USP17L22, PRELID3BP10, AC007322.3, AC010141.1, KRTAP6-3, RP11-56P9.10, HMGN2P30, RP11-4M23.4, CTD-3148I10.9, IGLV3-13, CICP22, USP17L16P, SP9,
CIMAP1D, RP11-371E8.2, SLC32A1, RP1-290I10.2, VSTM2B, CFAP77, RBPJP6, RP13-1056D16.2, KIR2DS4, TECRP2, YPEL5P2, AC069282.6, SPACA3, RPL7P25, RP11-356C4.6, RP11-1378G18.1, CTD-3236F5.1, RP11-293B20.2, ZFRP1, RPL23AP4, NUDT19P5, RP11-640N20.8, RNF151, IMPDH1P11, H2BW2,
RPS24P16, KRT8P40, PYDC1, MRPS31P1, MAGEB6B, OR1X5P, CTB-96E2.2, MARK2P15, CUBNP1, HTR4, KRT18P50, MTATP6P30, S100A7A, RP11-281O15.7, GRPEL2P3, GOLGA8DP, CH507-152C13.4, PSMC1P13, ANKRD26P3, ODF4, DCAF13P2, TUBB8P3, HNRNPH1P2, RP11-129B9.2, TBC1D21,
SLC28A1, AC006461.2, PIEZO1P2, RP11-382J24.2, BX072566.1, ADAM6, FAM90A5, AL133244.1, RP11-883G10.1, RP11-467J12.2, ABCD1P2, RP11-528A4.3, PLPPR5, PGLYRP1, KB-1396H2.2, SHMT1P1, ABC14-864958H18.2, CHRNA2, SPATA8, SLC22A8, MTCO3P30, MTND2P13, UROC1, PURG, SPATA31E1,
KRT16P1, GOLGA2P8, RPS4XP19, PRDM9, HAPLN4, ELMO2P1, GLDCP1, AKR1C8, PDCD6IPP1, RP11-302F12.2, RP11-400K9.2, MYBPHL, RP11-333A23.2, RP11-708L7.9, EOMES, CICP26, BCRP7, XRCC6P4, SEPTIN7P1, MARCKSL1P1, KCNV2, WFIKKN1, RP11-4K3__A.3, RP11-745H7.1, FIG4,
KIR3DL1, RP11-674I16.1, TERF1P5, OR2F1, CAPN14, GOT2P2, UOX, RP1-232L24.4, RP11-5N19.3, THAP12P5, PROX2, WFDC12, ANKRD53, PRR23B, PUDPP2, RP11-104C4.2, RP1-102E24.9, AC010150.1, GPR32P1, RP11-262H14.5, KRT25, RP11-440J4.2, RP11-667F9.1, LLNLR-276E7.1, CTD-3187F8.12,
SUMO1P2, TYW3, KRT18P24, RP11-115A14.1, RP11-102M11.1, CCDC87, RPS18P9, SEPHS1P1, RP11-288K12.1, RP11-178H8.3, LAIR2, REXO1L6P, TMBIM7P, MESP1, RPL4P4, RABIF, FOXD4L5, KISS1R, TRIL, HSPD1P10, MTCYBP14, LINC02881, RFX8, KB-226F1.5, USP17L9P,
LILRA1, AK6, FAM90A14, DNM1P34, OR8D2, FZD9, CTC-451A6.5, PRPSAP2, POLG2, OR6C72P, RPL36AP15, RP11-632K20.6, KCTD6, DNM1P31, CPB2, TAS1R1, FAM90A12, RP11-144O23.22, PTMAP3, KRTAP10-11, GFRA3, GSTA10P, CFAP100, GALR3, NPY2R,
FCGR3B, CABP1, PDE6H, NIPSNAP3A, FOLH1B, RWDD4, RP11-548K12.1, PNPLA8, GAPDHP48, EEF1E1-BLOC1S5, EGR4, HPSE2, GNAQP1, KRR1P1, AC064836.3, OR2L8, ZNF559, HRH3, TSN, PHB1P15, SMPD4P1, EDAR, FAM201B, VPS45
